Organism: Homo sapiens
Source: Harmonizome dataset NURSA Protein Complexes
Set type: protein complex
Association: protein-protein complex associations by identification of protein in complex recovered using IP-MS
Measurement: protein complex by immuno-precipitation followed by mass spectrometry

Genes (71):
ACTB, ACTL6A, ALYREF, C4A, CCAR2, CCT8, CDK2, CLTC, CNOT10, CTHRC1, DCD, DDB1, DDX21, DDX5, E2F4, EEF1A1, EEF1G, FAM120B, FHL3, FUBP1, GNL3, GTF2I, HCFC1, HNRNPM, HNRNPU,
HSP90AB1, HSPA1A, HSPA5, HSPA8, HSPB1, KCNQ2, KHDRBS1, KHSRP, KIF11, LMNA, MATR3, MTA2, NOLC1, NOP2, NPM1, NUCLEOLIN, NUMA1, PBRM1, PCBP1, PCBP2, PLVAP, POLDIP3, POLR2E, PRDX2, PTBP1,
RAB3GAP1, RAD50, RBL2, RBMX, RFC2, RPL7, RPLP0, RPS3, RPS4X, RUVBL1, RUVBL2, SCYL2, SFPQ, SYNCRIP, TBC1D10C, TFDP1, TOP2A, TUBA1C, TUBB, TUBB3, TUBB4B

Gene list: SC-866 (E2F4)
